GO0071458 integral to cytosolic side of endoplasmic reticulum membrane
Homo sapiens, miEAA, miRWalk GO mature

microRNAs (9):
- hsa-miR-26b-5p
- hsa-miR-193b-3p
- hsa-miR-335-5p
- hsa-miR-17-5p
- hsa-miR-21-5p
- hsa-miR-106b-5p
- hsa-miR-16-5p
- hsa-miR-744-5p
- hsa-miR-93-5p
